Organism: Schizosaccharomyces pombe
Source: PomBase single-locus phenotype annotations

Genes whose perturbation gives this phenotype (1):
- leo1 (RNA polymerase II-associated Paf1 complex protein Leo1): leo1delta (deletion, Other) PMID:26518661

Phenotype: decreased histone exchange at silent mating-type cassette during vegetative growth
A cellular process phenotype observed in the vegetative growth phase of the life cycle in which histone exchange occurs to a lower extent than normal at the silent mating-type cassette. Histone exchange is replacement, within chromatin, of resident histones or histone subunits with alternative, sometimes variant, histones or subunits.
Identifier: FYPO:0006997
Synonyms: decreased histone exchange at silent mating-type locus during vegetative growth; reduced histone turnover at silent mating-type cassette during vegetative growth
Parent terms: is a abnormal protein localization during vegetative growth; is a abnormal chromatin organization during vegetative growth; is a abnormal chromatin remodeling; is a abnormal histone exchange
